Organism: Homo sapiens
Source: Rat Genome Database disease ontology annotations
Evidence codes: IEP expression pattern

Genes annotated directly (2):
- FAS (Fas cell surface death receptor): severity, IEP PMID:8814751
- IL1RN (interleukin 1 receptor antagonist): IEP PMID:10694897

Disease: Chronic Uveitis
Inflammation of part or all of the uvea, the middle (vascular) tunic of the eye, having a slow progressive course of indefinite duration.
Identifier: DOID:9006890
Synonyms: chronic inflammation of uveal tract
Parent terms: is a uveitis
